GO term: organic acid transport
Species: Xenopus tropicalis
Database: Gene Ontology annotations
Description: The directed movement of organic acids, any acidic compound containing carbon in covalent linkage, into, out of or within a cell, or between cells, by means of some agent such as a transporter or pore.
Identifier: GO:0015849
Parent terms: is a transport
Child terms with annotated genes: alkanesulfonate transmembrane transport (1); carboxylic acid transport (129)
Aspect: biological process
Evidence codes: IEA electronic annotation

Genes annotated directly (1):
- slc16a6 (solute carrier family 16 member 6): acts upstream of or within, IEA

Further genes annotated to more specific terms (130):
- abcb11.2 (ATP binding cassette subfamily B member 11, gene 2)
- abcd1 (ATP binding cassette subfamily D member 1)
- abcd2 (ATP binding cassette subfamily D member 2)
- abcd3 (ATP binding cassette subfamily D member 3)
- abcd4 (ATP binding cassette subfamily D member 4)
- cd151 (CD151 molecule (Raph blood group))
- cd36 (CD36 molecule (CD36 blood group))
- cd36l (CD36 molecule (thrombospondin receptor)-like)
- cpt1b (carnitine palmitoyltransferase 1B)
- cpt2 (carnitine palmitoyltransferase 2)
- crabp1 (cellular retinoic acid binding protein 1)
- crabp2 (cellular retinoic acid binding protein 2)
- ctns (cystinosin, lysosomal cystine transporter)
- fabp1 (fatty acid binding protein 1)
- fabp2 (fatty acid binding protein 2)
- fabp3 (fatty acid binding protein 3)
- fabp4 (fatty acid binding protein 4, adipocyte)
- fabp6 (fatty acid binding protein 6, ileal)
- folr1 (folate receptor alpha)
- LOC100488353 (sodium-coupled monocarboxylate transporter 1)
- LOC100491288 (monocarboxylate transporter 2)
- LOC100495907 (mitochondrial ornithine transporter 1)
- LOC100496215 (excitatory amino acid transporter 5)
- LOC100496635 (excitatory amino acid transporter 2)
- LOC101732034 (uncharacterized LOC101732034)
- LOC116407702 (phospholipase A2-like)
- LOC116407767
- lrrc8e (leucine rich repeat containing 8 VRAC subunit E)
- mfsd12 (major facilitator superfamily domain containing 12)
- mfsd2a (major facilitator superfamily domain containing 2A)
- MGC108450 (MGC108450 protein)
- mpc1 (mitochondrial pyruvate carrier 1)
- mpc2 (mitochondrial pyruvate carrier 2)
- oc90 (otoconin 90)
- pla2g12a (phospholipase A2 group XIIA)
- pla2g12b (phospholipase A2 group XIIB)
- pla2g1b (phospholipase A2 group IB)
- pla2g1bl (phospholipase A2 group IB like)
- pla2g2d (phospholipase A2 group IID)
- pla2g2e (phospholipase A2 group IIE)
- pla2g3 (phospholipase A2 group III)
- pmp2 (peripheral myelin protein 2)
- proca1 (protein interacting with cyclin A1)
- rbp1 (retinol binding protein 1)
- rbp2 (retinol binding protein 2)
- rbp5 (retinol binding protein 5)
- sfxn1 (sideroflexin 1)
- sfxn2 (sideroflexin 2)
- sfxn3 (sideroflexin 3)
- sfxn5 (sideroflexin 5)
- slc10a1 (solute carrier family 10 (sodium/bile acid cotransporter), member 1)
- slc10a2 (solute carrier family 10 (sodium/bile acid cotransporter), member 2)
- slc10a3 (solute carrier family 10 member 3)
- slc10a4 (solute carrier family 10 member 4)
- slc10a6 (solute carrier family 10 (sodium/bile acid cotransporter), member 6)
- slc13a2 (solute carrier family 13 member 2)
- slc13a3 (solute carrier family 13 (sodium-dependent dicarboxylate transporter), member 3)
- slc13a5 (solute carrier family 13 member 5)
- slc16a1 (solute carrier family 16 member 1)
- slc16a12 (solute carrier family 16 member 12)
- slc16a14 (solute carrier family 16 member 14)
- slc16a3 (solute carrier family 16 member 3)
- slc16a7 (solute carrier family 16 member 7)
- slc16a9 (solute carrier family 16 member 9)
- slc17a5 (solute carrier family 17 member 5)
- slc17a7 (solute carrier family 17 (vesicular glutamate transporter), member 7)
- slc19a1 (solute carrier family 19 (folate transporter), member 1)
- slc1a1 (solute carrier family 1 (neuronal/epithelial high affinity glutamate transporter, system Xag), member 1)
- slc1a2 (solute carrier family 1 member 2)
- slc1a3 (solute carrier family 1 member 3)
- slc1a4 (solute carrier family 1 (glutamate/neutral amino acid transporter), member 4)
- slc1a5 (solute carrier family 1 member 5)
- slc1a6 (solute carrier family 1 (high affinity aspartate/glutamate transporter), member 6)
- slc1a7 (solute carrier family 1 (glutamate transporter), member 7)
- slc23a2 (solute carrier family 23 (ascorbic acid transporter), member 2)
- slc25a1 (solute carrier family 25 member 1)
- slc25a12 (solute carrier family 25 member 12)
- slc25a13 (solute carrier family 25 member 13)
- slc25a15.2 (solute carrier family 25 member 15, gene 2)
- slc25a18 (solute carrier family 25 member 18)
- slc25a22l (solute carrier family 25 (mitochondrial carrier: glutamate), member 22 like)
- slc25a29 (solute carrier family 25 (mitochondrial carnitine/acylcarnitine carrier), member 29)
- slc25a38 (solute carrier family 25 member 38)
- slc25a44 (solute carrier family 25 member 44)
- slc26a5 (solute carrier family 26 member 5)
- slc26a7 (solute carrier family 26 (anion exchanger), member 7)
- slc27a2 (solute carrier family 27 (fatty acid transporter), member 2)
- slc27a3 (solute carrier family 27 member 3)
- slc27a4 (solute carrier family 27 member 4)
- slc27a6 (solute carrier family 27 member 6)
- slc32a1 (solute carrier family 32 member 1)
- slc36a1 (solute carrier family 36 (proton/amino acid symporter), member 1)
- slc36a4 (solute carrier family 36 (proton/amino acid symporter), member 4)
- slc38a1 (solute carrier family 38 member 1)
- slc38a2 (solute carrier family 38 member 2)
- slc38a3 (solute carrier family 38 member 3)
- slc38a5 (solute carrier family 38 member 5)
- slc38a6 (solute carrier family 38 member 6)
- slc3a2 (solute carrier family 3 (amino acid transporter heavy chain), member 2)
- slc43a2 (solute carrier family 43 (amino acid system L transporter), member 2)
- slc51a (solute carrier family 51 member A)
- slc51b (solute carrier family 51 subunit beta)
- slc5a6 (solute carrier family 5 (sodium/multivitamin and iodide cotransporter), member 6)
- slc5a8 (solute carrier family 5 member 8, gene 1)
- slc6a14 (solute carrier family 6 member 14, gene 1)
- slc6a14.2 (solute carrier family 6 member 14, gene 2)
- slc6a15 (solute carrier family 6 (neutral amino acid transporter), member 15)
- slc6a17 (solute carrier family 6 member 17)
- slc6a20 (solute carrier family 6 (proline IMINO transporter), member 20)
- slc6a5 (solute carrier family 6 member 5)
- slc6a6 (solute carrier family 6 member 6)
- slc6a7 (solute carrier family 6 member 7)
- slc6a7l (solute carrier family 6 member 7 like)
- slc6a9 (solute carrier family 6 member 9)
- slc7a1 (solute carrier family 7 (cationic amino acid transporter, y+ system), member 1)
- slc7a10 (solute carrier family 7 (neutral amino acid transporter light chain, asc system), member 10)
- slc7a11 (solute carrier family 7 member 11)
- slc7a2 (solute carrier family 7 member 2 gene 1)
- slc7a2.2 (solute carrier family 7 (cationic amino acid transporter, y+ system), member 2, gene 2)
- slc7a6 (solute carrier family 7 (amino acid transporter light chain, y+L system), member 6)
- slc7a9 (solute carrier family 7 (amino acid transporter light chain, bo,+ system), member 9)
- slco1a2 (solute carrier organic anion transporter family member 1A2)
- slco1b3 (solute carrier organic anion transporter family member 1B3)
- slco1c1 (solute carrier organic anion transporter family member 1C1)
- slco2a1 (solute carrier organic anion transporter family member 2A1)
- slco3a1 (solute carrier organic anion transporter family member 3A1)
- ttyh1 (tweety family member 1)
- ttyh2 (tweety family member 2)
- XB5907626 (provisional ortholog of fatty acid binding protein 1)
- zfyve9 (zinc finger FYVE-type containing 9)
